Organism: Mus musculus
Source: miEAA, Cellular miRNAome Highly expressed mature

microRNAs (7):
mmu-let-7c-5p, mmu-miR-100-5p, mmu-miR-127-3p, mmu-miR-21a-5p, mmu-miR-22-3p, mmu-miR-222-3p, mmu-miR-92a-3p

microRNA set: Highly expressed in Fibroblast periodontal fetal
